Organism: Rattus norvegicus
Source: Rat Genome Database disease ontology annotations
Evidence codes: ISO sequence orthology

Genes annotated directly (1):
- Capns1 (calpain, small subunit 1): ISO from OMIM; ISO from ClinVar PMID:25741868

Disease: primary pulmonary hypertension 6
This disease is characterized by markedly elevated pulmonary arterial hypertension, associated with reduced oxygen saturation and diffuse ground-glass opacities on chest x-ray. Lung biopsy shows thickening of the alveolar septae and abnormally proliferating capillaries.
Identifier: DOID:9005571
Synonyms: PPH6; pulmonary hypertension, primary, 6
Parent terms: is a primary pulmonary hypertension
